Organism: Homo sapiens
Source: Harmonizome dataset GeneRIF Biological Term Annotations
Set type: biological term
Association: gene-biological term associations from literature-supported statements describing functions of genes
Measurement: association by literature curation

Genes (16):
PTPRC CEBPA SF3B1 JAK2 EZH2 PRG4 PKD2 CBL FOXP2 EIF1AX NTRK1 NF1 SPINK5 HRAS PKLR CD46

Set: disomy
